GO term: thyroxine 5'-deiodinase activity
Species: Rattus norvegicus
Database: Gene Ontology annotations
Description: Catalysis of the reaction: 3,3',5-triiodo-L-thyronine + iodide + acceptor + H+ = L-thyroxine + acceptor-H2.
Identifier: GO:0004800
Synonyms: outer ring-deiodinating pathway; thyroxine 5' deiodinase activity
Parent terms: is a oxidoreductase activity, acting on X-H and Y-H to form an X-Y bond
Aspect: molecular function
Evidence codes: IBA biological aspect of ancestor; IDA direct assay; IEA electronic annotation; ISO sequence orthology; TAS traceable author statement

Genes annotated directly (3):
- Dio1 (iodothyronine deiodinase 1): enables, IDA PMID:1825132; IEA; IBA; ISO
- Dio2 (iodothyronine deiodinase 2): enables, IDA PMID:11934678; IDA PMID:15550511; IEA; IBA; 1 more
- Dio3 (iodothyronine deiodinase 3): enables, TAS PMID:7622463; IEA; IBA; ISO
